# RFX5 (regulatory factor X5)

Organism: Homo sapiens
Source: ChEA3, Enrichr query co-occurrence library
Content: the 300 genes that most often appear with the factor in gene lists submitted for enrichment analysis

Co-occurring genes (299):
NCOA3 BHLHE40 EGR1 STAT1 AURKB CTDSP2 IRF1 PXDN HOOK2 TRAF3 LRIG1 JUN DDIT4 TXNIP NFKBIA MYC EPRS1 CDKN1A STAT3 SOX4 TSC22D3 FOS PKN1 SEC14L2 POLR1G
SMAD3 ARID5B STAT2 JUNB KLF6 NFKB2 ID2 HOOK1 PSMB8 PARP1 MARCKSL1 ITM2C ATF3 EFNA2 PRNP CCND1 BTG2 RGS2 DNPEP GRN DDR2 ETS1 POLR1B PIK3R3 ADAR
AHNAK CD44 CEBPB FOXO3 FANCA NR3C1 HIF1A PARP14 BTG1 UBE2L6 NFKB1 SQSTM1 ATP1B1 CFLAR GADD45B CXCL10 CELSR1 SERPINB8 TOP2A GBP2 HSPA8 PMAIP1 RELB ID3 INSIG1
CCNG2 TNFAIP3 BIRC3 PNRC1 MX1 SAMD9L XBP1P1 IFIT3 KDM5B WARS1 IRF9 RRM2 ZFP36L2 PDPK1 DUSP6 PSME1 JUND HHAT MLF2 FLNB IFIT1 TNFSF10 PRKCSH ARHGEF2 SMIM29
IER3 PTP4A3 UCP2 MTHFD2 MT2A MARCKS NEURL1 LGALS3BP ZFP36 ICAM1 ZFP36L1 GLRX ISG15 VIM KLF4 DPYSL2 ETS2 PDCD4 COQ8A NIBAN1 IRF7 HSPB1 TFRC CD74 MXD4
THBS1 MXI1 MCM3 PSMB10 SGK1 MVP TPM1 BCL6 LONP1 SLC2A1 IFIH1 MCL1 CCND2 TCF7L2 B2M PLSCR1 CHEK2 DNMT1 E2F2 PIK3IP1 CCNB1 LYN GATD3 BCL3 SCGB1D1
HMGCS1 FOSL2 NDRG1 TUBA1A PARP9 NFIL3 MTCH1 STMN1 CLIC4 SLC7A5 FASN HERC6 MEF2C S100A4 RIGI PML TRIB1 SEC14L3 LMNB1 HMOX1 TGIF1 PSME2 PSMB9 RHOB GADD45A
PARP12 TXNRD1 PHLDA1 TAPBP EZH2 IFITM1 TAGLN2 OPTN GNAS ANXA2 DUSP5 PFKFB3 TGFBR2 SOCS2 SOAT2 CSTB GNPDA1 CIRBP HNRNPU LAP3 CXCR4 BST2 PBX1 CDKN1B CTSC
XAF1 H1-2 KLHL24 TIMP2 ARID1A ITPR1 TNIP1 IRF2BP2 EVL PCNA CCNA2 ABCA1 S100A10 DUSP12 IFIT2 RALGDS TNFAIP2 MELTF ACTB LDLR LY6E CEBPD CREB1 LIMA1 ETV6
NPPC CHD6 MACF1 VEGFA IER5 ZMYND8 OAS3 HMGB2 DTX3L LRP10 PIK3C2B TMPO JAK2 ALDOA AHR PFKP ZMIZ1 CDC20 HERPUD1 SLC38A1 RNF213 ATP2B4 NRIP1 PHGDH KIF2C
GAPDH ACTN1 LGALS1 ID1 DDOST TCF7L1 FADS1 HBP1 ARL4C PCDHB16 MRPS7 ENC1 ADD3 SYNE2 DHRS3 NCAPD2 UBA7 GDF15 TUBB2A NFE2L2 IFITM3 SMARCA2 NMI SP1 GLUL
H2BC21 IFI35 PIGU SMC4 DNAJA1 MCM7 FDFT1 CD47 SDC4 RAC2 STAT5A ASS1 TPX2 CDC25B JUP FOXN3 SSBP2 ABCC5 CXXC5 IKBKE NUSAP1 SRCAP IFI6 GATA3
